Organism: Homo sapiens
Source: Harmonizome dataset GO Biological Process Annotations
Set type: biological process
Association: gene-biological process associations from curated gene annotations
Measurement: association by literature curation

Genes (27):
CASP8, COQ7, CTNNB1, GATA3, GDNF, GREM1, HAND1, HNF1B, IFT52, IPMK, MAP3K7, MIB1, NOG, PAX2, PAX8, RET, SIX1, SOX11, SOX4, SOX8, SOX9, STK3, STK4, TCTN1, WNT4,
WNT6, WNT9B

Gene set: embryonic epithelial tube formation
The morphogenesis of an embryonic epithelium into a tube-shaped structure. (Gene Ontology, GO_0001838)
Link: http://amigo.geneontology.org/amigo/term/GO:0001838
